Organism: Mus musculus
Source: Alliance of Genome Resources curated wild-type expression (part 2 of 6)
Aspect: anatomical structure

Genes expressed here, continued:
- Cmpk1: (TS22, RNA in situ) PMID:14681479
- Cmtm4: (TS23, RNA in situ) PMID:21267068
- Cmtm8: (TS23, RNA in situ) PMID:21267068
- Cmtr1: (TS27, RNA in situ) PMID:16033648; (TS21, RNA in situ) PMID:16033648
- Cnbp: (TS21, RNA in situ) PMID:16033648; (TS27, RNA in situ) PMID:16033648
- Cndp1 (carnosine dipeptidase 1): (TS22, RNA in situ) PMID:14681479
- Cnga2: (TS23, RNA in situ) PMID:21267068; (TS24, RNA in situ) PMID:17350283
- Cnih1: (TS22, RNA in situ) PMID:14681479
- Cnih2: (TS22, RNA in situ) PMID:14681479
- Cnmd: (TS19, RT-PCR) PMID:24427155
- Cnot1: (TS22, RNA in situ) PMID:14681479
- Cnot4: (TS21, RNA in situ) PMID:16033648; (TS27, RNA in situ) PMID:16033648
- Cnot6 (CCR4-NOT transcription complex, subunit 6): (TS22, RNA in situ) PMID:14681479
- Cnot9: (TS23, RNA in situ) PMID:21267068
- Cnpy1: (TS22, RNA in situ) PMID:32857879
- Cnr1: (TS22, RNA in situ) PMID:14681479
- Cntn1: (TS22, RNA in situ) PMID:14681479; (TS23, RNA in situ) PMID:21267068; 1 more
- Cntn2: (TS20, immunohistochemistry) PMID:8089271; (TS21, immunohistochemistry) PMID:8089271
- Coa5: (TS23, RNA in situ) PMID:21267068
- Coasy: (TS22, RNA in situ) PMID:14681479
- Cobl (cordon-bleu WH2 repeat): (TS23, RNA in situ) PMID:21267068
- Coch: (TS23, RNA in situ) PMID:21267068
- Col18a1: (TS23, RNA in situ) PMID:21267068; (TS22, RNA in situ) PMID:14681479
- Col4a3: (TS27, RNA in situ) PMID:16033648
- Col6a1: (TS22, RNA in situ) PMID:14681479
- Col8a1: (TS23, RNA in situ) PMID:21267068
- Comt: (TS22, RNA in situ) PMID:14681479
- Copb2: (TS23, RNA in situ) PMID:21267068
- Copg1: (TS22, RNA in situ) PMID:14681479
- Cops2: (TS22, RNA in situ) PMID:14681479
- Cops5: (TS23, RNA in situ) PMID:15183309; (TS24, RNA in situ) PMID:15183309; 3 more
- Cops6: (TS28, RNA in situ) PMID:15226823
- Coro2a: (TS23, RNA in situ) PMID:21267068
- Cotl1: (TS23, RNA in situ) PMID:21267068
- Cox19: (TS23, RNA in situ) PMID:21267068
- Cox4i1: (TS22, RNA in situ) PMID:14681479
- Cox5a: (TS22, RNA in situ) PMID:14681479
- Cox6a1: (TS22, RNA in situ) PMID:14681479
- Cox6b1: (TS22, RNA in situ) PMID:14681479
- Cox6c: (TS22, RNA in situ) PMID:14681479
- Cox7c: (TS22, RNA in situ) PMID:14681479
- Cox8a: (TS22, RNA in situ) PMID:14681479
- Coxfa4: (TS22, RNA in situ) PMID:14681479; (TS23, RNA in situ) PMID:21267068
- Coxfa4l2: (TS22, RNA in situ) PMID:14681479
- Cp: (TS23, RNA in situ) PMID:21267068; (TS22, RNA in situ) PMID:14681479
- Cpap: (TS23, RNA in situ) PMID:21267068
- Cpd: (TS22, RNA in situ) PMID:14681479
- Cpe: (TS22, RNA in situ) PMID:14681479
- Cpeb1: (TS21, RNA in situ) PMID:16033648; (TS23, RNA in situ) PMID:21267068; 1 more
- Cpeb2: (TS21, RNA in situ) PMID:16033648
- Cpeb4: (TS27, RNA in situ) PMID:16033648
- Cpm: (TS23, RNA in situ) PMID:21267068
- Cpsf1: (TS27, RNA in situ) PMID:16033648; (TS21, RNA in situ) PMID:16033648
- Cpsf4: (TS23, RNA in situ) PMID:21267068
- Cpsf7: (TS21, RNA in situ) PMID:16033648; (TS27, RNA in situ) PMID:16033648
- Cpt1a: (TS22, RNA in situ) PMID:14681479
- Cpt2: (TS22, RNA in situ) PMID:14681479
- Crabp1: (TS22, RNA in situ) PMID:14681479; (TS22, RNA in situ) PMID:1966045; 6 more
- Crabp2: (TS22, RNA in situ) PMID:1333403; (TS21, RNA in situ) PMID:9590554; 3 more
- Crat: (TS22, RNA in situ) PMID:14681479
- Crb1: (TS22, RNA in situ) PMID:14681479
- Crlf1: (TS23, RNA in situ) PMID:21267068
- Crls1: (TS22, RNA in situ) PMID:14681479
- Crnkl1: (TS21, RNA in situ) PMID:16033648; (TS27, RNA in situ) PMID:16033648
- Cry2: (TS22, RNA in situ) PMID:14681479
- Cryaa: (TS22, RNA in situ) PMID:12466854
- Cryl1: (TS23, RNA in situ) PMID:21267068; (TS22, RNA in situ) PMID:14681479
- Cryzl1: (TS22, RNA in situ) PMID:14681479
- Cs: (TS22, RNA in situ) PMID:17626619; (TS22, RNA in situ) PMID:14681479
- Csad (cysteine sulfinic acid decarboxylase): (TS27, RNA in situ) PMID:16033648; (TS21, RNA in situ) PMID:16033648
- Cse1l (chromosome segregation 1 like): (TS22, immunohistochemistry) PMID:20881139
- Csgalnact1: (TS22, RNA in situ) PMID:14681479
- Csl (citrate synthase like): (TS22, RNA in situ) PMID:14681479; (TS22, RNA in situ) PMID:17626619
- Csn1s2a (casein alpha s2-like A): (TS23, RNA in situ) PMID:21267068
- Csnk1e: (TS23, RNA in situ) PMID:21267068
- Csnk2a1 (casein kinase 2, alpha 1 polypeptide): (TS22, RNA in situ) PMID:14681479
- Csnk2a2 (casein kinase 2, alpha prime polypeptide): (TS22, RNA in situ) PMID:14681479
- Cspp1: (TS23, RNA in situ) PMID:21267068
- Csrp1: (TS22, RNA in situ) PMID:14681479
- Cstb: (TS22, RNA in situ) PMID:14681479; (TS22, RNA in situ) PMID:12466854
- Ctnna1: (TS22, RNA in situ) PMID:14681479
- Ctnna2: (TS23, RNA in situ) PMID:21267068; (TS22, RNA in situ) PMID:14681479; 1 more
- Ctnnb1: (TS22, RNA in situ) PMID:14681479
- Ctps1 (cytidine 5'-triphosphate synthase 1): (TS22, RNA in situ) PMID:14681479
- Ctps2: (TS22, RNA in situ) PMID:14681479
- Ctse: (TS23, RNA in situ) PMID:21267068
- Ctxn1: (TS23, RNA in situ) PMID:21267068
- Cux1: (TS28, RNA in situ) PMID:27243442; (TS22, RNA in situ) PMID:14681479
- Cux2: (TS17, immunohistochemistry) PMID:24512687; (TS17, RNA in situ) PMID:12971989; 2 more
- Cx3cl1: (TS23, RNA in situ) PMID:21267068
- Cxadr: (TS27, western) PMID:16841169; (TS28, RNA in situ) PMID:16841169; 6 more
- Cxcl5: (TS23, RNA in situ) PMID:21267068
- Cxcr2: (TS21, immunohistochemistry) PMID:11444905
- Cxcr4: (TS23, RNA in situ) PMID:21267068
- Cxxc4: (TS23, RNA in situ) PMID:21267068
- Cyb561: (TS23, RNA in situ) PMID:21267068
- Cyb5r1: (TS22, RNA in situ) PMID:14681479
- Cyb5r4: (TS23, RNA in situ) PMID:21267068
- Cyfip2: (TS23, RNA in situ) PMID:21267068
- Cygb: (TS23, RNA in situ) PMID:21267068
- Cyld: (TS23, RNA in situ) PMID:21267068
- Cyp1b1: (TS22, RNA in situ) PMID:14681479
- Cyp26a1: (TS19, RNA in situ) PMID:10354487
- Cyp26b1 (cytochrome P450, family 26, subfamily b, polypeptide 1): (TS22, RNA in situ) PMID:14681479
- Cyp2a4: (TS23, RNA in situ) PMID:21267068; (TS22, RNA in situ) PMID:14681479
- Cyp2a5: (TS23, RNA in situ) PMID:21267068; (TS22, RNA in situ) PMID:14681479
- Cyp2f2: (TS22, RNA in situ) PMID:14681479; (TS23, RNA in situ) PMID:21267068
- Cyp2g1: (TS23, RNA in situ) PMID:21267068; (TS26, RNA in situ) PMID:18854508
- Cyp2j6 (cytochrome P450, family 2, subfamily j, polypeptide 6): (TS22, RNA in situ) PMID:14681479
- Cyp2j9: (TS23, RNA in situ) PMID:21267068
- Cyp39a1 (cytochrome P450, family 39, subfamily a, polypeptide 1): (TS22, RNA in situ) PMID:14681479
- Cyp3a11: (TS23, RNA in situ) PMID:21267068
- Cyp4a12a: (TS22, RNA in situ) PMID:14681479
- Cyp4a12b: (TS22, RNA in situ) PMID:14681479
- Cyp4f13: (TS22, RNA in situ) PMID:14681479
- Cyp4v3 (cytochrome P450, family 4, subfamily v, polypeptide 3): (TS23, RNA in situ) PMID:21267068
- Cyp7b1: (TS22, RNA in situ) PMID:14681479
- D130043K22Rik: (TS23, RNA in situ) PMID:21267068
- D130079A08Rik: (TS23, RNA in situ) PMID:21267068
- D16Ertd472e: (TS22, RNA in situ) PMID:14681479
- D930007P13Rik: (TS23, RNA in situ) PMID:21267068
- D930020B18Rik: (TS23, RNA in situ) PMID:21267068
- Daam1: (TS22, RNA in situ) PMID:15464228; (TS17, RNA in situ) PMID:15464228
- Daam2: (TS22, RNA in situ) PMID:15464228
- Dach1: (TS23, RNA in situ) PMID:21267068
- Dact2: (TS23, RNA in situ) PMID:21267068
- Dagla: (TS23, RNA in situ) PMID:21267068
- Dalrd3: (TS23, RNA in situ) PMID:21267068
- Dap3: (TS25, RNA in situ) PMID:11017876
- Dapp1 (dual adaptor for phosphotyrosine and 3-phosphoinositides 1): (TS23, RNA in situ) PMID:21267068
- Dars1: (TS22, RNA in situ) PMID:14681479
- Dars2: (TS22, RNA in situ) PMID:14681479
- Dazap1: (TS21, RNA in situ) PMID:16033648; (TS27, RNA in situ) PMID:16033648; 1 more
- Dazap2: (TS23, RNA in situ) PMID:21267068
- Dazl: (TS21, RNA in situ) PMID:16033648; (TS27, RNA in situ) PMID:16033648
- Dbr1: (TS23, RNA in situ) PMID:21267068
- Dbt: (TS22, RNA in situ) PMID:14681479
- Dcaf17: (TS23, RNA in situ) PMID:21267068
- Dck (deoxycytidine kinase): (TS22, RNA in situ) PMID:14681479
- Dclk1: (TS22, RNA in situ) PMID:16869982; (TS21, immunohistochemistry) PMID:18231966
- Dclk2: (TS22, RNA in situ) PMID:16869982; (TS22, RNA in situ) PMID:14681479
- Dclre1b: (TS27, RNA in situ) PMID:16033648; (TS21, RNA in situ) PMID:16033648
- Dcn: (TS22, RNA in situ) PMID:14681479
- Dcps: (TS23, RNA in situ) PMID:21267068
- Dctd: (TS23, RNA in situ) PMID:21267068
- Dcx (doublecortin): (TS23, RNA in situ) PMID:21267068; (TS22, RNA in situ) PMID:16869982; 1 more
- Ddah2: (TS22, RNA in situ) PMID:14681479
- Ddc: (TS22, RNA in situ) PMID:14681479
- Ddhd1 (DDHD domain containing 1): (TS23, RNA in situ) PMID:21267068
- Ddit3 (DNA-damage inducible transcript 3): (TS23, RNA in situ) PMID:21267068; (TS22, RNA in situ) PMID:14681479
- Ddo (D-aspartate oxidase): (TS22, RNA in situ) PMID:14681479
- Ddx19a: (TS21, RNA in situ) PMID:16033648; (TS27, RNA in situ) PMID:16033648
- Ddx39a: (TS21, RNA in situ) PMID:16033648; (TS27, RNA in situ) PMID:16033648
- Ddx3x: (TS22, RNA in situ) PMID:14681479
- Ddx5: (TS22, RNA in situ) PMID:14681479
- Deup1: (TS23, RNA in situ) PMID:21267068
- Dgat2: (TS22, RNA in situ) PMID:14681479
- Dgka: (TS22, RNA in situ) PMID:14681479; (TS23, RNA in situ) PMID:21267068
- Dgkg: (TS22, RNA in situ) PMID:14681479
- Dhcr24: (TS23, RNA in situ) PMID:21267068; (TS22, RNA in situ) PMID:14681479
- Dhx30: (TS21, RNA in situ) PMID:16033648
- Dhx9: (TS21, RNA in situ) PMID:16033648; (TS27, RNA in situ) PMID:16033648; 1 more
- Dicer1: (TS22, RNA in situ) PMID:14681479; (TS23, RNA in situ) PMID:21267068
- Dio3: (TS22, RNA in situ) PMID:14681479
- Diras1: (TS23, RNA in situ) PMID:21267068
- Dis3l2: (TS23, RNA in situ) PMID:21267068
- Dkk1: (TS22, RNA in situ) PMID:16195809
- Dkk2: (TS24, RNA in situ) PMID:16195809
- Dkk3: (TS22, RNA in situ) PMID:14681479
- Dkk4: (TS22, RNA in situ) PMID:14681479
- Dld: (TS22, RNA in situ) PMID:14681479; (TS22, RNA in situ) PMID:17626619
- Dlg4: (TS23, RNA in situ) PMID:21267068
- Dlk1: (TS16, RNA in situ) PMID:24860997; (TS18, RNA in situ) PMID:24860997; 1 more
- Dll1: (TS23, RNA in situ) PMID:21267068; (TS23, knock-in reporter) PMID:10473134; 2 more
- Dll3: (TS20, RNA in situ) PMID:11934853
- Dll4: (TS17, knock-in reporter) PMID:15923152; (TS20, knock-in reporter) PMID:15923152; 1 more
- Dlst (dihydrolipoamide S-succinyltransferase): (TS22, RNA in situ) PMID:14681479; (TS22, RNA in situ) PMID:17626619
- Dlx1: (TS22, RNA in situ) PMID:14681479
- Dlx2: (TS22, RNA in situ) PMID:14681479
- Dlx3: (TS22, RNA in situ) PMID:27243442; (TS22, RNA in situ) PMID:14681479; 5 more
- Dlx5: (TS20, RNA in situ) PMID:27243442; (TS20, RNA in situ) PMID:9415433; 10 more
- Dlx6: (TS20, RNA in situ) PMID:9415433; (TS20, RNA in situ) PMID:27243442; 5 more
- Dmbx1: (TS17, RNA in situ) PMID:12175515; (TS22, RNA in situ) PMID:17953485; 2 more
- Dmrt3: (TS22, RNA in situ) PMID:14681479; (TS22, RNA in situ) PMID:41630050; 4 more
- Dmrta2: (TS22, RNA in situ) PMID:41630050; (TS22, immunohistochemistry) PMID:41630050; 4 more
- Dmtn (dematin actin binding protein): (TS23, RNA in situ) PMID:21267068
- Dmwd: (TS27, RNA in situ) PMID:7633444
- Dmxl2 (Dmx-like 2): (TS23, RNA in situ) PMID:21267068
- Dnah12: (TS23, RNA in situ) PMID:21267068
- Dnai4: (TS23, RNA in situ) PMID:21267068
- Dnajb3: (TS23, RNA in situ) PMID:21267068
- Dnajb5: (TS23, RNA in situ) PMID:21267068
- Dnajc16: (TS22, RNA in situ) PMID:14681479; (TS23, RNA in situ) PMID:21267068
- Dnajc6: (TS23, RNA in situ) PMID:21267068
- Dnali1: (TS23, RNA in situ) PMID:21267068
- Dnase2a: (TS23, RNA in situ) PMID:21267068
- Dnd1: (TS27, RNA in situ) PMID:16033648; (TS21, RNA in situ) PMID:16033648
- Dner: (TS23, RNA in situ) PMID:21267068
- Dnm2: (TS24, RNA in situ) PMID:23092955; (TS22, RNA in situ) PMID:23092955
- Dnmt1: (TS28, immunohistochemistry) PMID:16288735; (TS18, RT-PCR) PMID:16288735; 2 more
- Dnmt3a: (TS25, RT-PCR) PMID:16288735; (TS18, RT-PCR) PMID:16288735; 3 more
- Dnmt3b: (TS25, RT-PCR) PMID:16288735; (TS18, RT-PCR) PMID:16288735; 3 more
- Dnmt3l: (TS22, RNA in situ) PMID:14681479
- Dpf2: (TS22, RNA in situ) PMID:14681479
- Dpf3: (TS22, RNA in situ) PMID:24427155; (TS23, RNA in situ) PMID:21267068
- Dpm1: (TS22, RNA in situ) PMID:14681479
- Dpp6: (TS23, RNA in situ) PMID:21267068
- Dppa4: (TS23, RNA in situ) PMID:21267068
- Dpy19l1: (TS22, RNA in situ) PMID:22028030; (TS22, immunohistochemistry) PMID:22028030
- Dpy30 (dpy-30, histone methyltransferase complex regulatory subunit): (TS23, RNA in situ) PMID:21267068
- Dpyd: (TS23, RNA in situ) PMID:21267068
- Dpysl2: (TS22, RNA in situ) PMID:14681479; (TS24, immunohistochemistry) PMID:9555025
- Dpysl3: (TS23, RNA in situ) PMID:21267068; (TS20, RNA in situ) PMID:32857879; 2 more
- Dpysl4: (TS22, RNA in situ) PMID:14681479
- Dpysl5: (TS25, RNA in situ) PMID:10956643
- Drc2: (TS23, RNA in situ) PMID:21267068
- Drc3: (TS23, RNA in situ) PMID:21267068
- Drc4: (TS23, RNA in situ) PMID:21267068
- Drd1: (TS22, RNA in situ) PMID:14681479
- Drd2: (TS22, RNA in situ) PMID:14681479
- Dsc2: (TS23, RNA in situ) PMID:21267068
- Dscam: (TS19, RNA in situ) PMID:9426258
- Dscaml1 (DS cell adhesion molecule like 1): (TS23, RNA in situ) PMID:21267068
- Dsg2: (TS23, RNA in situ) PMID:21267068
- Dsp: (TS23, RNA in situ) PMID:21267068
- Dst: (TS23, RNA in situ) PMID:21267068
- Dstn: (TS23, RNA in situ) PMID:21267068
- Dtna: (TS21, immunohistochemistry) PMID:15261837; (TS23, RNA in situ) PMID:21267068
- Dtx1: (TS22, RNA in situ) PMID:17953485; (TS22, RNA in situ) PMID:14681479; 3 more
- Dtx2: (TS23, RNA in situ) PMID:21267068
- Dus2: (TS27, RNA in situ) PMID:16033648; (TS21, RNA in situ) PMID:16033648
- Dusp1: (TS22, RNA in situ) PMID:14681479; (TS23, RNA in situ) PMID:21267068
- Dusp10: (TS22, RNA in situ) PMID:14681479
- Dusp14: (TS23, RNA in situ) PMID:21267068; (TS22, RNA in situ) PMID:14681479
- Dusp16: (TS22, RNA in situ) PMID:14681479
- Dusp18: (TS23, RNA in situ) PMID:21267068
- Dusp22: (TS22, RNA in situ) PMID:14681479
- Dusp4: (TS23, RNA in situ) PMID:21267068
- Dync1i2: (TS21, RNA in situ) PMID:10049579
- Dync2h1: (TS23, RNA in situ) PMID:21267068
- Dync2i1 (dynein 2 intermediate chain 1): (TS23, RNA in situ) PMID:21267068
- Dynll2: (TS23, RNA in situ) PMID:21267068
- Dynlt3: (TS23, RNA in situ) PMID:21267068
- Dyrk1a (dual-specificity tyrosine phosphorylation regulated kinase 1a): (TS22, RNA in situ) PMID:12466854; (TS23, immunohistochemistry) PMID:9878567
- Dyrk1b: (TS23, RNA in situ) PMID:21267068
- Dyrk3: (TS23, RNA in situ) PMID:21267068
- Dzip1l: (TS23, RNA in situ) PMID:21267068
- E2f3: (TS22, RNA in situ) PMID:14681479
- E2f4: (TS22, RNA in situ) PMID:14681479
- E2f6: (TS22, RNA in situ) PMID:14681479
- E4f1 (E4F transcription factor 1): (TS22, RNA in situ) PMID:14681479
- Eaf1: (TS23, RNA in situ) PMID:21267068
- Eaf2: (TS20, RNA in situ) PMID:14517999
- Ebf1: (TS18, immunohistochemistry) PMID:8756438; (TS20, immunohistochemistry) PMID:8756438; 8 more
- Ebf2 (early B cell factor 2): (TS22, RNA in situ) PMID:24427155; (TS22, RNA in situ) PMID:9211912; 2 more
- Ebf3: (TS16, knock-in reporter) PMID:24786561; (TS17, knock-in reporter) PMID:24786561; 3 more
- Ece1: (TS23, RNA in situ) PMID:21267068
- Echs1: (TS22, RNA in situ) PMID:14681479
- Eci2: (TS22, RNA in situ) PMID:14681479
- Eef2k: (TS27, RNA in situ) PMID:12213630
- Efcab12: (TS23, RNA in situ) PMID:21267068
- Efhb: (TS23, RNA in situ) PMID:21267068
- Efhc1: (TS23, RNA in situ) PMID:21267068
- Efna1: (TS22, RNA in situ) PMID:14681479
- Efna3: (TS22, RNA in situ) PMID:14681479
- Efna5: (TS22, RNA in situ) PMID:14681479
- Egln2: (TS20, RNA in situ) PMID:21302255; (TS17, RNA in situ) PMID:17880938
- Ehf: (TS23, RNA in situ) PMID:21267068; (TS19, RT-PCR) PMID:24427155; 1 more
- Ehhadh: (TS22, RNA in situ) PMID:14681479
- Ehmt2: (TS22, RNA in situ) PMID:14681479
- Eif2ak2: (TS21, RNA in situ) PMID:16033648
- Eif2s1: (TS23, RNA in situ) PMID:21267068
- Eif3b: (TS27, RNA in situ) PMID:16033648; (TS21, RNA in situ) PMID:16033648
- Eif4a1: (TS21, RNA in situ) PMID:16033648; (TS27, RNA in situ) PMID:16033648
- Eif4e3: (TS23, RNA in situ) PMID:21267068
- Eipr1 (EARP complex and GARP complex interacting protein 1): (TS24, RNA in situ) PMID:15226823
- Elavl1: (TS21, RNA in situ) PMID:16033648
- Elavl2: (TS27, RNA in situ) PMID:16033648; (TS21, RNA in situ) PMID:16033648; 1 more
- Elavl3: (TS21, RNA in situ) PMID:16033648; (TS27, RNA in situ) PMID:16033648; 3 more
- Elavl4 (ELAV like RNA binding protein 4): (TS21, RNA in situ) PMID:16033648; (TS21, immunohistochemistry) PMID:24512687; 4 more
- Elf1: (TS22, RNA in situ) PMID:14681479; (TS23, RNA in situ) PMID:21267068
- Elf2: (TS22, RNA in situ) PMID:14681479
- Elf4: (TS22, RNA in situ) PMID:14681479
- Ell3: (TS23, RNA in situ) PMID:21267068
- Elmo3: (TS23, RNA in situ) PMID:21267068
- Elmod3: (TS23, RNA in situ) PMID:21267068
- Eloc: (TS23, RNA in situ) PMID:21267068
- Elovl2: (TS23, RNA in situ) PMID:21267068; (TS22, RNA in situ) PMID:14681479
- Elovl6: (TS22, RNA in situ) PMID:14681479
- Emb: (TS23, RNA in situ) PMID:21267068
- Eml6: (TS23, RNA in situ) PMID:21267068
- Emx1: (TS28, RNA in situ) PMID:27243442; (TS27, RNA in situ) PMID:27243442; 3 more
- Emx2: (TS24, immunohistochemistry) PMID:9831645; (TS23, RNA in situ) PMID:21267068; 6 more
- En1: (TS22, RNA in situ) PMID:14681479
- Enc1: (TS22, RNA in situ) PMID:14681479
- Endod1 (endonuclease domain containing 1): (TS28, RNA in situ) PMID:15226823
- Enkd1: (TS23, RNA in situ) PMID:21267068
- Eno1: (TS22, RNA in situ) PMID:14681479; (TS22, RNA in situ) PMID:17626619
- Eno2: (TS18, immunohistochemistry) PMID:9237484; (TS22, RNA in situ) PMID:14681479; 1 more
- Eno3: (TS22, RNA in situ) PMID:14681479; (TS22, RNA in situ) PMID:17626619
- Eno4 (enolase 4): (TS23, RNA in situ) PMID:21267068
- Enox2: (TS21, RNA in situ) PMID:16033648; (TS27, RNA in situ) PMID:16033648
- Enpp1: (TS22, RNA in situ) PMID:14681479
- Entpd3: (TS22, RNA in situ) PMID:14681479
- Entpd4 (ectonucleoside triphosphate diphosphohydrolase 4): (TS22, RNA in situ) PMID:14681479
- Entpd5: (TS23, RNA in situ) PMID:21267068; (TS22, RNA in situ) PMID:14681479
- Entpd6: (TS22, RNA in situ) PMID:14681479
- Epas1: (TS23, RNA in situ) PMID:9545558
- Epb41l2: (TS23, RNA in situ) PMID:21267068
- Epb41l4a: (TS23, RNA in situ) PMID:21267068
- Epcam: (TS23, RNA in situ) PMID:21267068; (TS22, RNA in situ) PMID:14681479
- Epha3: (TS22, RNA in situ) PMID:14681479
- Epha4: (TS22, RNA in situ) PMID:14681479
- Epha7 (Eph receptor A7): (TS25, RNA in situ) PMID:8750872
- Ephb2 (Eph receptor B2): (TS22, RNA in situ) PMID:14681479
- Ephb3: (TS24, RNA in situ) PMID:7478528
- Ephb6: (TS22, RNA in situ) PMID:14681479
- Ephx1: (TS22, RNA in situ) PMID:14681479; (TS23, RNA in situ) PMID:21267068
- Eppk1: (TS23, RNA in situ) PMID:21267068
- Eps8l2: (TS23, RNA in situ) PMID:21267068
- Eps8l3: (TS22, RNA in situ) PMID:14681479
- Erbb2: (TS23, RNA in situ) PMID:21267068
- Erbb3: (TS23, RNA in situ) PMID:9342050; (TS23, RNA in situ) PMID:21267068; 1 more
- Erc2 (ELKS/RAB6-interacting/CAST family member 2): (TS23, RNA in situ) PMID:21267068
- Erh: (TS22, RNA in situ) PMID:14681479
- Ermp1: (TS23, RNA in situ) PMID:21267068
- Esco2: (TS22, RNA in situ) PMID:14681479
- Esd: (TS22, RNA in situ) PMID:14681479
- Esr1: (TS22, RNA in situ) PMID:14681479
- Esrp1: (TS27, RNA in situ) PMID:16033648; (TS21, RNA in situ) PMID:16033648; 1 more
- Esrp2: (TS23, RNA in situ) PMID:21267068
- Esrra: (TS21, RNA in situ) PMID:9256346; (TS23, RNA in situ) PMID:9256346
- Esyt1: (TS23, RNA in situ) PMID:21267068
- Etfa: (TS22, RNA in situ) PMID:14681479
- Etnk1: (TS23, RNA in situ) PMID:21267068
- Ets1: (TS22, RNA in situ) PMID:14681479
- Ets2: (TS22, RNA in situ) PMID:12466854
- Etv4: (TS23, RNA in situ) PMID:9285689
- Etv5: (TS23, RNA in situ) PMID:9285689
- Etv6: (TS23, RNA in situ) PMID:21267068; (TS22, RNA in situ) PMID:14681479
- Eva1c: (TS22, RNA in situ) PMID:14681479; (TS22, RNA in situ) PMID:12466854
- Evx2: (TS23, RNA in situ) PMID:21267068
- Ewsr1: (TS21, RNA in situ) PMID:16033648; (TS27, RNA in situ) PMID:16033648
- Exo1: (TS23, RNA in situ) PMID:21267068
- Extl1: (TS22, RNA in situ) PMID:14681479
- Extl3: (TS22, RNA in situ) PMID:14681479
- Eya1: (TS24, RNA in situ) PMID:9006082; (TS26, RNA in situ) PMID:9020840; 7 more
- Eya2: (TS22, knock-in reporter) PMID:33715274; (TS20, RNA in situ) PMID:9006082; 3 more
- Eya4: (TS23, RNA in situ) PMID:29122676
- Ezr: (TS22, RNA in situ) PMID:14681479
- F11r (F11 receptor): (TS23, RNA in situ) PMID:21267068
- F2rl1: (TS28, RT-PCR) PMID:20152175
- F3: (TS23, RNA in situ) PMID:21267068
- Faah: (TS23, RNA in situ) PMID:21267068
- Fabp7: (TS23, RNA in situ) PMID:21267068
- Fads2b: (TS23, RNA in situ) PMID:21267068
- Faf1: (TS22, immunohistochemistry) PMID:21849551; (TS28, RNA in situ) PMID:21849551; 1 more
- Fam107a: (TS23, RNA in situ) PMID:21267068
- Fam110d: (TS23, RNA in situ) PMID:21267068
- Fam114a2: (TS22, RNA in situ) PMID:14681479
- Fam13c: (TS23, RNA in situ) PMID:21267068
- Fam167a: (TS23, RNA in situ) PMID:21267068
- Fam171b: (TS23, RNA in situ) PMID:21267068
- Fam184b: (TS23, RNA in situ) PMID:21267068
- Fam216a: (TS23, RNA in situ) PMID:21267068
- Fam241b (family with sequence similarity 241, member B): (TS23, RNA in situ) PMID:21267068
- Fam3d: (TS23, RNA in situ) PMID:21267068
- Fam81a: (TS23, RNA in situ) PMID:21267068
- Fam89b: (TS23, RNA in situ) PMID:21267068
- Fap: (TS23, RNA in situ) PMID:21267068
- Fars2: (TS22, RNA in situ) PMID:14681479
- Farsb: (TS22, RNA in situ) PMID:14681479; (TS23, RNA in situ) PMID:21267068
- Fasn: (TS22, RNA in situ) PMID:14681479
- Fastkd5: (TS23, RNA in situ) PMID:21267068
- Fat2: (TS23, RNA in situ) PMID:21267068
- Fbxo25: (TS22, RNA in situ) PMID:16278047
- Fbxo32: (TS23, RNA in situ) PMID:21267068
- Fdft1 (farnesyl diphosphate farnesyl transferase 1): (TS22, RNA in situ) PMID:14681479
- Fdps: (TS23, RNA in situ) PMID:21267068; (TS22, RNA in situ) PMID:14681479
- Fetub: (TS23, RNA in situ) PMID:21267068
- Fezf1: (TS22, RNA in situ) PMID:32857879; (TS23, RNA in situ) PMID:21267068
- Fgd4: (TS23, RNA in situ) PMID:21267068
- Fgf1: (TS22, RNA in situ) PMID:14681479; (TS23, RNA in situ) PMID:21267068
- Fgf10: (TS17, immunohistochemistry) PMID:26661618; (TS22, RNA in situ) PMID:14681479
- Fgf11: (TS22, RNA in situ) PMID:14681479
- Fgf12: (TS22, RNA in situ) PMID:14681479; (TS22, RNA in situ) PMID:9232594; 3 more
- Fgf13: (TS22, RNA in situ) PMID:14681479
- Fgf15: (TS22, RNA in situ) PMID:16123981; (TS22, RNA in situ) PMID:14681479; 4 more
- Fgf16: (TS19, RNA in situ) PMID:18773497; (TS21, RNA in situ) PMID:18773497
- Fgf18 (fibroblast growth factor 18): (TS22, RNA in situ) PMID:14681479
- Fgf2: (TS22, RNA in situ) PMID:14681479
- Fgf20: (TS22, RNA in situ) PMID:14681479
- Fgf8: (TS20, RNA in situ) PMID:11960706; (TS22, RNA in situ) PMID:7583127; 2 more
- Fgf9: (TS22, RNA in situ) PMID:14681479
- Fgfbp1: (TS20, immunohistochemistry) PMID:11819092; (TS16, immunohistochemistry) PMID:11819092; 2 more
- Fgfr1: (TS24, RNA in situ) PMID:32857879
- Fgfr2: (TS24, RNA in situ) PMID:7655084; (TS22, RNA in situ) PMID:14681479
- Fgfr3: (TS22, RNA in situ) PMID:14681479
- Fgfr4: (TS22, RNA in situ) PMID:14681479
- Fggy (FGGY carbohydrate kinase domain containing): (TS23, RNA in situ) PMID:21267068
- Fh1: (TS22, RNA in situ) PMID:14681479; (TS22, RNA in situ) PMID:17626619
- Fhad1: (TS23, RNA in situ) PMID:21267068
- Fhl1: (TS22, RNA in situ) PMID:14681479
- Fhod1: (TS23, RNA in situ) PMID:21267068
- Firre: (TS23, RNA in situ) PMID:21267068
- Fiz1: (TS23, RNA in situ) PMID:21267068
- Fjx1: (TS22, RNA in situ) PMID:16145673
- Fkbp3: (TS22, RNA in situ) PMID:14681479
- Fli1: (TS22, RNA in situ) PMID:12466854
- Flot1 (flotillin 1): (TS22, RNA in situ) PMID:14681479; (TS23, RNA in situ) PMID:21267068
- Flrt1: (TS23, RNA in situ) PMID:21267068
- Fmo2: (TS22, RNA in situ) PMID:14681479; (TS19, RT-PCR) PMID:24427155; 1 more
- Fmo6: (TS23, RNA in situ) PMID:21267068
- Fmr1: (TS27, RNA in situ) PMID:16033648; (TS21, RNA in situ) PMID:16033648
- Foxa1: (TS22, RNA in situ) PMID:14681479
- Foxa2: (TS28, immunohistochemistry) PMID:15567715
- Foxb2: (TS22, RNA in situ) PMID:14681479
- Foxc2: (TS22, RNA in situ) PMID:14681479
- Foxd2: (TS22, RNA in situ) PMID:14681479
- Foxg1: (TS20, knock-in reporter) PMID:10837119; (TS20, RNA in situ) PMID:12223410; 3 more
- Foxi1: (TS22, RNA in situ) PMID:14681479
- Foxi2: (TS26, RNA in situ) PMID:16289364; (TS24, RNA in situ) PMID:16289364
- Foxj1: (TS19, RT-PCR) PMID:24427155; (TS22, RNA in situ) PMID:14681479; 2 more
- Foxj2: (TS22, RNA in situ) PMID:14681479
- Foxm1: (TS22, RNA in situ) PMID:14681479
- Foxo1: (TS26, knock-in reporter) PMID:21397048; (TS24, knock-in reporter) PMID:21397048; 2 more
- Foxo3 (forkhead box O3): (TS24, RNA in situ) PMID:16326148; (TS22, RNA in situ) PMID:14681479
- Foxo6: (TS22, RNA in situ) PMID:12857750; (TS20, RNA in situ) PMID:12857750
- Fras1: (TS23, RNA in situ) PMID:21267068; (TS20, RNA in situ) PMID:32333816
- Frat2: (TS22, RNA in situ) PMID:14681479
- Frem1: (TS23, RNA in situ) PMID:21267068
- Frem2: (TS23, RNA in situ) PMID:21267068; (TS22, immunohistochemistry) PMID:17596926
- Frk: (TS23, RNA in situ) PMID:21267068
- Frmd5: (TS23, RNA in situ) PMID:21267068
- Frzb: (TS22, RNA in situ) PMID:14681479
- Fscn1: (TS22, RNA in situ) PMID:15465486; (TS17, RNA in situ) PMID:15465486; 1 more
- Fsd1: (TS23, RNA in situ) PMID:21267068
- Fth1: (TS22, RNA in situ) PMID:14681479
- Fubp1: (TS21, RNA in situ) PMID:16033648; (TS27, RNA in situ) PMID:16033648
- Fus: (TS21, RNA in situ) PMID:16033648; (TS21, RNA in situ) PMID:12950080; 1 more
- Fv1: (TS23, RNA in situ) PMID:21267068
- Fxr1: (TS21, RNA in situ) PMID:16033648; (TS27, RNA in situ) PMID:16033648
- Fxr2: (TS27, RNA in situ) PMID:16033648; (TS21, RNA in situ) PMID:16033648
- Fxyd3: (TS23, RNA in situ) PMID:21267068
- Fyn: (TS22, RNA in situ) PMID:14681479
- Fyttd1: (TS23, RNA in situ) PMID:21267068
- Fzd10: (TS22, RNA in situ) PMID:14681479
- Fzd3: (TS22, RNA in situ) PMID:14681479; (TS22, RNA in situ) PMID:16487141; 1 more
- Fzd4: (TS22, RNA in situ) PMID:14681479
- Fzd5: (TS19, RNA in situ) PMID:18489003; (TS21, RNA in situ) PMID:22266179
- Fzd6: (TS22, RNA in situ) PMID:14681479
- Fzd7: (TS22, RNA in situ) PMID:14681479
- Fzd8: (TS22, RNA in situ) PMID:14681479; (TS22, RNA in situ) PMID:17953485
- G3bp1: (TS21, RNA in situ) PMID:16033648; (TS22, RNA in situ) PMID:14681479
- G3bp2: (TS27, RNA in situ) PMID:16033648; (TS21, RNA in situ) PMID:16033648
- G6pc3 (glucose 6 phosphatase, catalytic, 3): (TS23, RNA in situ) PMID:21267068; (TS22, RNA in situ) PMID:14681479
- G6pd2: (TS22, RNA in situ) PMID:14681479
- Gabarapl1: (TS23, RNA in situ) PMID:21267068
- Gabbr1: (TS23, RNA in situ) PMID:21267068
- Gabpa: (TS22, RNA in situ) PMID:12466854; (TS22, RNA in situ) PMID:14681479
- Gabrb1: (TS22, RNA in situ) PMID:17953485; (TS22, RNA in situ) PMID:14681479
- Gabrb3: (TS23, RNA in situ) PMID:21267068
- Gabrd: (TS23, RNA in situ) PMID:21267068
- Gad1: (TS21, RNA in situ) PMID:8954733; (TS19, RNA in situ) PMID:10931484; 2 more
- Gad2: (TS19, RNA in situ) PMID:10931484; (TS22, RNA in situ) PMID:14681479; 1 more
- Gadd45a: (TS17, RNA in situ) PMID:21843656; (TS23, RNA in situ) PMID:21267068; 2 more
- Gadd45b: (TS23, RNA in situ) PMID:21267068
- Gadd45g: (TS22, RNA in situ) PMID:14681479; (TS17, RNA in situ) PMID:21843656
- Galm: (TS22, RNA in situ) PMID:14681479; (TS23, RNA in situ) PMID:21267068
- Galnt14: (TS23, RNA in situ) PMID:21267068; (TS22, RNA in situ) PMID:14681479
- Galnt17: (TS22, RNA in situ) PMID:14681479
- Galnt18: (TS23, RNA in situ) PMID:21267068; (TS22, RNA in situ) PMID:14681479
- Galnt3: (TS22, RNA in situ) PMID:14681479
- Galnt7: (TS22, RNA in situ) PMID:14681479
- Galnt9: (TS22, RNA in situ) PMID:14681479
- Gan: (TS22, RNA in situ) PMID:14681479
- Ganab: (TS22, RNA in situ) PMID:14681479
- Gap43: (TS19, RNA in situ) PMID:17880938; (TS19, RNA in situ) PMID:12106019; 22 more
- Gapdh: (TS22, RNA in situ) PMID:17626619; (TS22, RNA in situ) PMID:14681479
- Gart: (TS22, RNA in situ) PMID:14681479; (TS22, RNA in situ) PMID:12466854
- Gas1: (TS22, RNA in situ) PMID:14681479
- Gas5: (TS22, RNA in situ) PMID:14681479
- Gbp10: (TS23, RNA in situ) PMID:21267068
- Gbp2 (guanylate binding protein 2): (TS22, RNA in situ) PMID:14681479
- Gbp6: (TS23, RNA in situ) PMID:21267068
- Gcat (glycine C-acetyltransferase (2-amino-3-ketobutyrate-coenzyme A ligase)): (TS22, RNA in situ) PMID:14681479
- Gch1: (TS22, RNA in situ) PMID:14681479
- Gck (glucokinase): (TS22, RNA in situ) PMID:17626619; (TS22, RNA in situ) PMID:14681479
- Gclc: (TS23, RNA in situ) PMID:21267068; (TS22, RNA in situ) PMID:14681479; 1 more
- Gclm: (TS24, RNA in situ) PMID:11933164
- Gcnt1: (TS22, RNA in situ) PMID:14681479
- Gcnt2: (TS23, RNA in situ) PMID:21267068; (TS22, RNA in situ) PMID:14681479; 2 more
- Gcsh: (TS23, RNA in situ) PMID:21267068
- Gdap1l1: (TS23, RNA in situ) PMID:21267068
- Gdap2 (ganglioside-induced differentiation-associated-protein 2): (TS23, RNA in situ) PMID:21267068
- Gde1: (TS23, RNA in situ) PMID:21267068
- Gdf11: (TS23, RNA in situ) PMID:21267068
- Gdi1 (GDP dissociation inhibitor 1): (TS23, RNA in situ) PMID:21267068
- Gdi2: (TS22, RNA in situ) PMID:14681479
- Gdpd1: (TS23, RNA in situ) PMID:21267068
- Gemin2 (gem nuclear organelle associated protein 2): (TS21, RNA in situ) PMID:16033648
- Get3: (TS23, RNA in situ) PMID:21267068
- Gfap: (TS26, immunohistochemistry) PMID:15716344; (TS22, RNA in situ) PMID:14681479
- Gfi1: (TS24, RNA in situ) PMID:12441305
- Gfpt1 (glutamine fructose-6-phosphate transaminase 1): (TS22, RNA in situ) PMID:14681479
- Gfy: (TS23, RNA in situ) PMID:21267068
- Ggt7: (TS23, RNA in situ) PMID:21267068; (TS22, RNA in situ) PMID:14681479
- Ghitm: (TS22, RNA in situ) PMID:14681479
- Gins1: (TS22, RNA in situ) PMID:14681479
- Gipc1: (TS28, northern) PMID:10414980; (TS27, western) PMID:10414980
- Gja1: (TS21, immunohistochemistry) PMID:1315676; (TS22, RNA in situ) PMID:14681479; 1 more
- Gjb2 (gap junction protein, beta 2): (TS23, RNA in situ) PMID:21267068
- Gjb3: (TS23, RNA in situ) PMID:21267068
- Gjb4: (TS28, knock-in reporter) PMID:17728008; (TS20, knock-in reporter) PMID:17728008
- Gjb5: (TS28, knock-in reporter) PMID:17961533
- Gk5: (TS23, RNA in situ) PMID:21267068

Structure: olfactory epithelium
Identifier: EMAPA:17606
Parent terms: part of nasal pit epithelium; part of nasal cavity epithelium
